GO term: NAD+ biosynthetic process via the salvage pathway
Species: Escherichia coli K-12
Database: Gene Ontology annotations
Description: The chemical reactions and pathways resulting in the formation of nicotinamide-adenine dinucleotide (NAD+) from vitamin B3 derivatives (including nicotinic acid (NA) and nicotinamide (NAM)), beta-nicotinamide D-ribonucleotide (NMN), nicotinamide riboside (NR) or nicotinate riboside (NAR), without de novo synthesis.
Identifier: GO:0034355
Synonyms: NAD biosynthetic process via the salvage pathway; NAD salvage; NAD salvage pathway
Parent terms: is a NAD+ biosynthetic process; is a pyridine nucleotide salvage; is a purine nucleotide salvage
Aspect: biological process
Evidence codes: EXP inferred from experiment; IBA biological aspect of ancestor; IDA direct assay; IMP mutant phenotype

Genes annotated directly (4):
- nadD (nicotinate-nucleotide adenylyltransferase): acts upstream of or within, IMP PMID:12949168 | involved in, IBA
- nadE (NH3-dependent NAD(+) synthetase): acts upstream of or within, IDA PMID:10544053; IMP PMID:21742902
- pncB (nicotinate phosphoribosyltransferase): involved in, IBA
- xapA (xanthosine phosphorylase): acts upstream of or within, EXP PMID:24506841 | involved in, IBA
